GO0030864 cortical actin cytoskeleton
Mus musculus, miEAA, miRWalk GO mature

microRNAs (16):
- mmu-miR-206-3p
- mmu-miR-758-3p
- mmu-miR-425-5p
- mmu-miR-26a-5p
- mmu-miR-324-3p
- mmu-miR-362-5p
- mmu-let-7b-5p
- mmu-miR-9-5p
- mmu-miR-124-3p
- mmu-miR-541-5p
- mmu-miR-7b-5p
- mmu-miR-15a-5p
- mmu-miR-223-3p
- mmu-miR-19b-3p
- mmu-miR-181a-5p
- mmu-miR-340-5p
